microRNA set: UAAGGAU
Species: Mus musculus
Database: miEAA, miRBase Seed family mature

microRNAs (1):
- mmu-miR-6237
